positive regulation of sodium ion transmembrane transport (GO:1902307)
Mus musculus, miEAA, GO Annotations indirect mature

microRNAs (3):
mmu-miR-26a-5p, mmu-miR-324-3p, mmu-miR-9-5p
